Organism: Homo sapiens
Source: MSigDB 2026.2.Hs, GO cellular component

Members (29):
ACHE, ADGRB3, APOE, APP, C1QL1, C1QL2, C1QL3, C1QL4, C1QTNF3, C22orf39, CBLN1, CBLN2, CBLN3, CBLN4, CDH8, COLQ, EGFLAM, GRIN1, LAMA2, LAMA4, LAMA5, LAMB2, LGI1, LRIT1, NLGN1,
NPTX1, NXPH1, PRSS12, SLC1A1

Gene list: GOCC_SYNAPTIC_CLEFT
synaptic cleft
Exact source: GO:0043083
